Phenotype: lateral oblique dorsal muscle cell
Species: Drosophila melanogaster
Database: FlyBase phenotype annotations (phenotypic class, or the anatomical structure affected)
Description: Any muscle cell (FBbt:00005074) that is part of some lateral oblique dorsal muscle (FBbt:00058890).
Identifier: FBbt:00003369
Synonyms: DVM III cell
Parent terms: is a dorsal ventral indirect flight muscle cell; part of lateral oblique dorsal muscle
Child terms with annotated genes: muscle cell of lateral oblique dorsal muscle 46a (2); muscle cell of lateral oblique dorsal muscle 46b (2)

Genes whose perturbation gives this phenotype (11):
- up (upheld): up<int-4> PMID:6811687
- ben (bendless): ben<1> PMID:8320599; ben<P2> PMID:8320599
- ap (apterous): ap<rK568> PMID:11076753; ap<4> PMID:11076753
- flw (flapwing): flw<2> PMID:6811687; flw<1> PMID:6811687; flw<4> PMID:6811687; 1 more
- wupA (wings up A): wupA<hdp-5> PMID:6811687; wupA<hdp-2> PMID:6811687; wupA<hdp-3> PMID:7680094
- br (broad): br<rbp-4> PMID:9013928; br<rbp-1> PMID:10547365; br<rbp-5> PMID:10547365; 3 more
- N (Notch): N<l1N-ts1> PMID:9502718
- Flutter (Flutter): Flutter<1> PMID:6811687
- ewg (erect wing): ewg<4> PMID:8565844
- vg (vestigial): vg<83b27-R> PMID:11740944; vg<1> PMID:11740944
- vtw (vertical wings): vtw<2> PMID:6811687; vtw<1>
